Organism: Homo sapiens
Source: Harmonizome dataset Phosphosite Textmining Biological Term Annotations
Set type: biological term
Association: protein-biological term associations by occurrence of biological term in abstracts of publications describing phosphosite on protein
Measurement: association by text-mining

Genes (157):
ACACA, ACACB, ACO1, AKT1, AKT2, AKT3, ANAPC1, ANTXR1, ANTXR2, AQP2, ASGR2, ATF2, ATP12A, ATP1A1, ATXN3, BACE1, BAD, BDKRB2, BLVRA, CAMK1, CAMK2B, CAMK2D, CAMK2G, CAV1, CDC25C,
CDK5, CEACAM3, CEBPA, CFL1, CLTB, CLTC, COX4I1, COX5A, CREB1, CTTN, DAB2, DNM2, EEF2, EEF2K, EGFR, EIF4EBP1, EIF4G1, ELK1, ERBB2, ESYT1, FCGR2A, FLNA, FLNC, FLOT1, FLOT2,
FOXO1, FPR2, FYN, GAPDH, GJA1, GJA8, GSK3A, GSK3B, GYS1, HCN2, HK2, HMGCR, HSPB6, IKBKB, INSR, IRS1, JAK1, JUN, LIPE, MAPK1, MAPK11, MAPK14, MAPK3, MAPK8, MAPK9,
MTOR, MUC1, MYL12B, NFE2L2, NFKBIA, NOS1, NOS3, NUMB, OAZ2, OTUB1, PACS2, PAK1, PDHA1, PDPK1, PDX1, PDZK1, PECAM1, PFKFB2, PGAM1, PIKFYVE, PKM, PLD1, PLN, PPARA, PPARGC1A,
PPP1R1A, PPP2CA, PRKAA1, PRKAA2, PRKCI, PRKCZ, PTK2, PTK2B, PTTG1IP, RACK1, RELA, RPS6, RPS6KA1, RPS6KB1, SLC10A1, SLC12A2, SLC12A3, SLC12A4, SLC12A5, SLC1A1, SLC1A6, SLC22A1, SLC23A2, SLC29A1, SLC2A2,
SLC2A4, SLC5A5, SLC5A6, SLC6A2, SLC6A3, SLC6A4, SLC9A3, SRC, SREBF1, SREBF2, SRI, STAT1, STAT3, STAT5A, STAT5B, STK11, STK39, STXBP3, SYK, TBC1D1, TBC1D4, TFRC, TH, TP53, TPD52,
TRPV5, TRPV6, TSC1, TSC2, TSPYL2, VIM, WNK4

Gene list: uptake
The directed movement of some substance from outside of a cell into the cytoplasmic compartment. This may occur via transport across the plasma membrane or via endocytosis. (Gene Ontology, GO_0098657)
